Gene list: Multiple polyps
Species: Homo sapiens
Database: Enrichr library DisGeNET
Set type: genes associated with a disease
Resource: https://www.disgenet.org

Genes (61):
CDX2, PMS2, PTEN, TP53, AFAP1, TRIM21, UNC5C, EGF, SLC25A21, ILK, MIR223, MBD4, HPT, GALNT12, EPHB2, NR3C2, MAP2K7, MSH2, PAK1, ODC1, POLD1, E2F4, POLE, MUTYH, STK11,
GREM1, NTHL1, CUX1, BMPR1A, CALR, SI, ALK, PTGS2, ENG, DNAJC3, MSH3, MLH1, MRC1, ATM, HLTF, SMAD3, APCDD1, MIR31, POLE4, FOCAD, FAP, CHEK1, PLA2G2A, APC, FMO3,
MSH6, BRAF, PRDM2, HRAS, MTOR, IGF1, SMAD4, WNT5A, BAX, ARL6IP5, RNASEL
